Organism: Homo sapiens
Source: Enrichr library DisGeNET
Set type: genes associated with a disease
Resource: https://www.disgenet.org

Genes (504):
MIR205, MET, CREM, ANKRD36B, ICAM1, ZNRD2, PDZK1IP1, ACLY, GSK3B, STK11, DKK1, DKK3, MT1G, FGF13, TIMP3, SOCS4, CBX7, RTN4IP1, CPSF2, MAPK3, BDNF, TSPO, FRA16D, MIR217, PPP1R13L,
PTCH2, CSF1, GOT2, CSF1R, L1CAM, ID1, TNC, POU5F1B, S100A1, OCA2, NTRK1, GORASP1, CCR6, TBX15, PYCARD, RUNX2, SAGE1, BUB1B, SERPINB5, ABI3BP, FHIT, JUND, UVRAG, SPAG9, TMT1A,
CCND1, RAB40B, HT, RET, GSTT1, SERPINA1, GSTK1, XRCC2, CAV1, MC1R, USF1, LDHA, LPA, MIR204, CTAG1B, MMRN1, ATF4, DIAPH1, TGFB1, TP53BP1, TSHR, PRKCA, RARA, BTG1, SLC16A2,
SOCS3, MIR146A, CHEK2, IGF1, PTH, ERBB2, PDPN, EPHB2, PKM, PCBP4, SDF4, LINC00312, IL17RB, XRCC1, YAP1, PTTG1IP, SYT1, HSP90AA1, HGF, IL13, VDAC1, MST1, XRCC3, KIT, LRP1B,
TEP1, NCAM1, FOSB, PROK1, REC8, TNFRSF11B, SPRY2, TPO, ATF1, VDR, FOXM1, REV1, RPL36A, TXNRD2, DNER, ZNF20, BAG3, LCN2, BECN1, SOAT1, LIMK1, SLC22A3, PTEN, F9, TEK,
PAX8, CD74, NNMT, NFKB1, IRF5, HSPA5, CES2, APRT, KAT5, MIR19A, PITX2, FUCA1, PJA2, RAP2A, RELA, PTCH1, TMED7, MAP2K7, RASAL1, GSTP1, MIR30D, ALK, CKAP4, CAMP, HYOU1,
CASP8, ID3, ALDH1A1, PRKCQ, CDK2, ATM, GSTM2, ARHGAP24, PEA15, STAT3, ZBTB5, CXCL8, CDK5, CETN1, LGALS3, PIK3CG, GSTM1, MIR150, PARP1, ZIC1, KRT19, FBLIM1, MMP9, BRAF, PSMD9,
PTGS2, NOTCH3, IDH1, GDF15, ZHX2, LOC110806263, CTAG1A, IL2, CSNK2A1, ANPEP, EFNB2, KDR, MMUT, WNK1, RPE65, AQP4, ANXA1, JUN, IDH2, MTOR, HOXC10, IFI27, PAK1, WWOX, PROM1,
DIPK2A, TAF1, SHC3, PLPP1, THRB, TMED7-TICAM2, BCL2, IL23A, AKAP9, SEC62, SDHB, FOXE1, PIWIL2, CCL20, PATZ1, FABP4, RAP1GAP, SMAD4, RAF1, NRAS, TMPRSS4, MTHFR, PTCSC3, OPN1LW, EDN1,
PIK3CD, LOC646736, PPP6C, IFNA1, RECK, MYCN, RASSF10, GAS5, SORT1, NIBAN1, GDF1, TPCN1, GABPA, IL32, ITK, PROX1, CDH5, IL18, NAT2, MUC1, PLG, MIR145, TP73, CXXC5, CALCA,
MR1, CXCR4, KRT20, WT1, BAAT, PA2G4, POSTN, VEGFA, TAS2R38, SLC2A1, IQGAP1, MICA, TIMP1, AURKA, CDKN2B, MAP2K1, CCNE2, LMTK3, STC1, OGFR, WRN, TXN, DACT2, SEMA6A, MIR30A,
VANGL2, CLU, SIRT3, MIR126, FGFR1, IGF1R, TPM3, DCTN6, ULBP2, NOTCH1, VCAM1, MST1R, EGF, SEC23B, ACVR1B, RASSF2, AKT1, MADD, RCAN1, SOD3, TRPC1, CD40LG, FOXO3, FGFR2, PRKAR1A,
PPARG, MT-CO2, CASP3, FOS, APC, IFNA13, FAS, SDHD, SCN10A, BCAS3, ZNF395, TERT, IL4, ZNF654, INHBE, LOX, RPS6KB1, CDKN2A, IGF2BP3, WDR3, PECAM1, IGF2, NTRK3, NRG1, CEACAM1,
MAPK1, MBTPS1, RASSF1, NDRG2, RLN2, LASP1, TP63, TIPARP, PDCD1, RBBP4, MIR18A, LGALS1, MYC, ADGRE5, CCDC80, PHB1, TNFSF10, HABP2, PTTG1, CCDC6, FOXA1, BCAT2, SP4, TACSTD2, KRAS,
HRAS, MIR137, PRRT2, PAG1, TMEM184C, CD40, SPHK1, RGCC, MIR146B, DPP4, MIR21, SST, FAP, SLIT3, CYP1A1, PPP1R11, AKAP4, SRC, CYP24A1, PIK3CA, MMP7, MIR25, CREB3L2, MIR20A, CTNNB1,
KITLG, GOPC, NECTIN1, GHRH, SLC26A4, XPO5, EPCAM, SLC5A5, HPSE, APP, IYD, SIRT1, KLLN, TNF, ZNF367, IL37, HIF1A, CREB1, PRIMA1, CD44, MCM7, MMP2, SNAI1, CAT, RNH1,
VIM, ECM1, CDKN1A, MIR27A, AHR, GRK2, SLCO2B1, FN1, THBS1, YY1AP1, GRB14, ERCC2, S100B, STK3, RNF139, EGFR, CYB5R3, TSC2, THRA, CXCR1, MVD, RAB11A, SLCO6A1, SOSTDC1, BCAM,
MIR218-2, HIPK2, TCIM, GDNF, SLIT2, HMGA1, PRKCD, DUSP6, TSC1, UBE2C, HLTF, PTGDS, NFE2L2, RASSF5, STRN, GAPDH, FGFR4, EZH2, KSR1, ARG2, CEACAM5, DDIT3, CDC23, HPGDS, TFF3,
NKX2-1, TCEAL4, VEGFC, ATG16L1, ETV6, PDE5A, USF2, ILK, VTRNA2-1, TP53, SOX11, SOCS1, SMUG1, SHH, MDM2, CDKN1B, BUB1, BRCA2, SGSM3, RARB, MIR106B, CREBBP, DUSP5, FGF2, TWIST1,
CIB1, MIR197, JUNB, CYP19A1, MIR218-1, EIF4E, THY1, GATAD2A, COL11A2, TG, ZEB1, TKTL1, IL10, MMP14, NCOA4, RBMS1, PIK3CB, AKT3, INPP4B, CCND2, RAD51, MALAT1, TXNIP, TICAM2, S100A4,
IDO1, WNT4, MCM5, NR1D1

Gene set: Malignant neoplasm of thyroid
